microRNA set: PDDC1
Species: Homo sapiens
Database: miEAA, NPInter mature

microRNAs (14):
hsa-miR-1248 hsa-miR-128-3p hsa-miR-193a-3p hsa-miR-194-3p hsa-miR-27a-3p hsa-miR-27b-3p hsa-miR-3116 hsa-miR-337-3p hsa-miR-421 hsa-miR-4305 hsa-miR-494-3p hsa-miR-505-3p hsa-miR-646 hsa-miR-887-3p
